Organism: Caenorhabditis elegans
Source: WormEnrichr library Coexpression Predicted GO Molecular Function 2018
Set type: genes predicted for the term from their co-expression with genes already linked to it

Genes (145):
aars-1 alkb-8 ama-1 apc-17 atl-1 ced-7 clk-2 clr-1 cls-2 cmtr-1 cpsf-1 cua-1 cyk-3 cyld-1 daf-2 daf-8 ddb-1 depd-5 dgk-1 dhc-1 dhhc-8 dkf-2 dna-2 dyn-1 ears-1
eat-6 eel-1 egl-2 F22G12.4 F23H11.2 F46F11.1 fbxl-3 gcn-2 gei-17 gem-1 gmps-1 gop-1 hgap-2 hipr-1 hpo-11 iars-1 ida-1 K02F3.2 K11H12.9 kdin-1 klp-19 klp-4 lars-1 let-363 let-716
lin-41 luc-7L3 marc-6 mca-3 met-2 mgl-2 mgl-3 mrp-7 msh-6 mtm-6 nhl-2 nkcc-1 nmy-2 npp-14 npp-9 nprt-1 nsf-1 nte-1 ocrl-1 osm-3 par-1 par-4 pde-6 pezo-1 phka-1
phkb-1 phkg-1 pifk-1A pigw-1 pitr-1 plc-1 plx-1 pmr-1 pms-2 pod-1 pole-1 polq-1 ppk-3 psme-4 ptc-1 R06F6.8 rde-1 rha-2 rin-1 rpm-1 rpoa-1 rrf-3 rskn-1 rtel-1 scrm-1
sel-5 ser-3 skn-1 smg-1 snt-2 spl-3 ssl-1 T04C9.1 taf-6.2 tag-77 tat-3 tbc-14 tbc-17 tbc-8 tbc-9 toe-1 trk-1 trr-1 tub-2 twk-39 uba-1 ubr-1 ubr-4 unc-11 unc-13
unc-16 unc-2 unc-63 uso-1 vab-1 vars-1 vps-15 vps-16 vps-35 vps-51 vps-54 wrn-1 xbp-1 xpd-1 Y54E10A.11 Y54E2A.4 Y92H12BM.1 znfx-1 zyg-8 zyg-9

Gene set: phosphatidylinositol-4,5-bisphosphate binding (GO:0005546)
